mitochondrial NAD transmembrane transport
Gallus gallus, Gene Ontology annotations

The process in which NAD is transported across a mitochondrial membrane, into or out of the mitochondrion.

Identifier: GO:1990549
Parent terms: is a NAD transmembrane transport
Aspect: biological process
Evidence codes: IBA biological aspect of ancestor

Genes annotated directly (1):
- SLC25A51 (solute carrier family 25 member 51): involved in, IBA
